Set: firm
Species: Homo sapiens
Database: Harmonizome dataset GeneRIF Biological Term Annotations
Set type: biological term
Association: gene-biological term associations from literature-supported statements describing functions of genes
Measurement: association by literature curation

Genes (25):
- CXCL16 (C-X-C motif chemokine ligand 16)
- ITGAM (integrin subunit alpha M)
- FERMT3 (FERM domain containing kindlin 3)
- LGALS8 (galectin 8)
- OPRM1 (opioid receptor mu 1)
- ADGRE5 (adhesion G protein-coupled receptor E5)
- SLC6A4 (solute carrier family 6 member 4)
- CX3CR1 (C-X3-C motif chemokine receptor 1)
- ABCA4 (ATP binding cassette subfamily A member 4)
- OPA1 (OPA1 mitochondrial dynamin like GTPase)
- ITGAL (integrin subunit alpha L)
- IDH1 (isocitrate dehydrogenase (NADP(+)) 1)
- SELPLG (selectin P ligand)
- ITGB7 (integrin subunit beta 7)
- MUSK (muscle associated receptor tyrosine kinase)
- MADCAM1 (mucosal vascular addressin cell adhesion molecule 1)
- ERBB2 (erb-b2 receptor tyrosine kinase 2)
- ITGA4 (integrin subunit alpha 4)
- COMT (catechol-O-methyltransferase)
- MYH9 (myosin heavy chain 9)
- SMN1 (survival of motor neuron 1, telomeric)
- THY1 (Thy-1 cell surface antigen)
- IDH2 (isocitrate dehydrogenase (NADP(+)) 2)
- ITGB2 (integrin subunit beta 2)
- MYBPH (myosin binding protein H)
